# outer membrane

Organism: Gallus gallus
Source: Gene Ontology annotations
Aspect: cellular component
Evidence codes: IEA electronic annotation

The external membrane of Gram-negative bacteria or certain organelles such as mitochondria and chloroplasts; freely permeable to most ions and metabolites.

Genes annotated directly (1):
- SAMM50 (SAMM50 sorting and assembly machinery component): located in, IEA

Further genes annotated to more specific terms (148):
LOC121108872, BCL2L1, MSTO1, A0A3Q2UC75, ATF2, COX14, MIEF1, MTX3, A0A8V0ZC85, BNIP3, PTRH2, DNM1L, TOMM6, BCL2L10, MARCHF5, PLD6, ARMC1, MGARP, A0A8V0YNK0, OPA1, A0A8V0XEZ3, MAOA, PINK1, VDAC2, SH3GLB2,
PGRMC1, VAT1, DHCR7, CISD2, A0A8V0XM97, VPS13D, ACACB, KMO, LPIN1, CPTP, GDAP1, VDAC3, BCL2, RMDN3, BOK, MTFR1L, CNR1, SLC44A1, LRRK2, ACSL4, SLC22A3, MTCH2, LOC112532644, TOMM40L, SERAC1,
VDAC1, PPP1CC, SPIRE1, SYNE2, MUL1L, SIGMAR1, MIEF2, CHDH, MUL1, NME3, SARM1, TOMM22, GCK, GK2, NLRX1, WNT3A, TOMM5, SPATA18, EXD2, CISD1, HK3, TOMM20, MFF, TRAF3IP3, SNN,
BID, QTRT2, SPG20, MIGA1, CCDC127, SYNE3, MYO19, MYOC, RHOT1, FAM210B, A0A8V0XFG4, VPS13A, CYB5B, PPTC7, ABCB6, A0A8V0ZCF9, STAR, TOMM7, SLC25A47, MGST3, A0A8V0XSA0, HK2, LOC101747587, SRL, RNF5,
RTN4IP1, GRK2, BAK1, PHB2, LTC4S, PARK2, VPS13C, GPAM, MTOR, ITPRIP, ARMC10, TMEM53, GHRHR, RHOT2, NAV3, PI4KB, SOX10, FUNDC2, COX16, SLC25A46, RAB32, MCL1, FIS1, MGST1, TRABD,
BECN1, MFN2, BNIP1, PGAM5, MTX2, ATAD1, PSEN1, HADHB, SH3GLB1, AIFM2, MAOB, TOMM70, MFN1, MAPKAP1, MTCH1, RSAD2, USP30, A0A8V0ZIN8, UFL1, TMEM173, MIGA2, SFXN2, FUNDC1

Identifier: GO:0019867
Parent terms: is a membrane
Child terms with annotated genes: organelle outer membrane (149)
